acoria
Mus musculus, Mouse Genome Informatics, Mammalian Phenotype annotations of single-gene genotypes

absence of the pupil of the eye

Identifier: MP:0012101
Synonyms: absent pupil(s); pupil agenesis
Parent terms: is a abnormal pupil morphology

Genes whose perturbation gives this phenotype (4):
- Alkbh1 (alkB homolog 1, histone H2A dioxygenase): Alkbh1<tm1Klng>/Alkbh1<tm1Klng> PMID:21072209
- Frem2 (Fras1 related extracellular matrix protein 2): Frem2<em1Hali>/Frem2<em2Hali> PMID:30802441
- Gli3 (GLI-Kruppel family member GLI3): Gli3<Xt>/Gli3<Xt> PMID:6049666
- Pitx3 (paired-like homeodomain transcription factor 3): Pitx3<ak>/Pitx3<ak> PMID:4970465
